# UBE2E2

Organism: Homo sapiens
Source: miEAA, miRTarBase mature

microRNAs (2):
- hsa-miR-149-5p
- hsa-miR-186-5p
